acetyl-CoA synthetase activity
Macaca mulatta, Gene Ontology annotations

Catalysis of the reaction: acetate + ATP + CoA = acetyl-CoA + AMP + diphosphate.

Identifier: GO:0003987
Synonyms: acetate-CoA ligase activity; acetyl-coenzyme A synthetase activity
Parent terms: is a CoA-ligase activity
Aspect: molecular function
Evidence codes: IBA biological aspect of ancestor; IEA electronic annotation

Genes annotated directly (4):
- ACSS1 (acyl-CoA synthetase short chain family member 1): enables, IBA; IEA
- ACSS2 (acyl-CoA synthetase short chain family member 2): enables, IEA; IBA
- ACSS3 (acyl-CoA synthetase short chain family member 3): enables, IEA
- DIP2A (disco interacting protein 2 homolog A): enables, IBA
